Organism: Homo sapiens
Source: miEAA, NPInter mature

microRNAs (1):
hsa-miR-186-3p

microRNA set: PLPP4
